# oxidoreductase activity, acting on the CH-NH2 group of donors, oxygen as acceptor

Organism: Arabidopsis thaliana
Source: Gene Ontology annotations
Aspect: molecular function
Evidence codes: IEA electronic annotation

Catalysis of an oxidation-reduction (redox) reaction in which a CH-NH2 group acts as a hydrogen or electron donor and reduces an oxygen molecule.

Genes annotated directly (2):
- AT4G12280 (copper amine oxidase family protein): enables, IEA
- AT4G12290 (Copper amine oxidase family protein): enables, IEA

Further genes annotated to more specific terms (15):
- AT2G46580 (Pyridoxamine 5'-phosphate oxidase family protein)
- CKX2 (cytokinin oxidase 2)
- AO (L-aspartate oxidase)
- AT3G43670 (Copper amine oxidase family protein)
- AT1G31490 (HXXXD-type acyl-transferase family protein)
- AO1
- CKX4 (cytokinin oxidase 4)
- AT1G31710 (Copper amine oxidase family protein)
- CKX3 (cytokinin oxidase 3)
- AT1G31690 (Copper amine oxidase family protein)
- AT4G12270 (Copper amine oxidase family protein)
- AT2G42490 (Copper amine oxidase family protein)
- At1g31672
- CuAO1 (Copper amine oxidase family protein)
- PPOX

Identifier: GO:0016641
Parent terms: is a oxidoreductase activity, acting on the CH-NH2 group of donors
Child terms with annotated genes: pyridoxamine phosphate oxidase activity (2); monoamine oxidase activity (15)
